Organism: Xenopus laevis
Source: Alliance of Genome Resources disease annotations
Evidence codes: IEA electronic annotation

Associated genes (2):
- pitx2.L (paired like homeodomain 2 L homeolog): implicated via orthology, IEA based on PITX2 (Hsa)
- pitx2.S (paired like homeodomain 2 S homeolog): implicated via orthology, IEA based on PITX2 (Hsa)

Disease: Axenfeld-Rieger syndrome type 1
An Axenfeld-Rieger syndrome characterized by abnormal development of the anterior segment of the eye, and results in blindness from glaucoma in approximately 50% of affected individuals that has material basis in heterozygous mutation in the homeobox transcription factor gene PITX2 on chromosome 4q25.
Identifier: DOID:0110120
Synonyms: RGS; RIEG; RIEG1; Rieger syndrome type 1
Parent terms: is a umbilical hernia; is a myotonic dystrophy type 1; is a anodontia; is a Axenfeld-Rieger syndrome; is a anus disease; is a Facies; is a Corneal Opacity; is a Craniofacial Abnormalities
